# positive regulation of muscle atrophy

Organism: Bos taurus
Source: Gene Ontology annotations
Aspect: biological process
Evidence codes: IEA electronic annotation; ISS sequence or structural similarity

Any process that activates or increases the frequency, rate or extent of muscle atrophy.

Genes annotated directly (2):
- FOXO3 (forkhead box O3): involved in, IEA
- MYOG (myogenin): involved in, ISS; IEA

Identifier: GO:0014737
Parent terms: is a regulation of muscle atrophy; is a positive regulation of muscle adaptation
Regulates: positively regulates muscle atrophy
